Autosomal recessive malignant osteopetrosis
Homo sapiens, Orphanet rare diseases and associated genes

A rare congenital disorder of bone resorption characterized by generalized skeletal densification.

Identifier: ORPHA:667
Parent terms: is a Osteopetrosis and related disorders; is a Disorder with optic nerve compression; is a Inherited bone marrow failure disorder with immune defect

Associated genes (5):
- SNX10 (sorting nexin 10): disease-causing germline mutation(s), PMID:22499339 PMID:23877423
- CLCN7 (Cl-/H+ antiporter 7): disease-causing germline mutation(s), PMID:22419446 PMID:20424301 PMID:20301306
- TNFSF11 (TNF superfamily member 11): disease-causing germline mutation(s), PMID:17632511 PMID:23877423
- TCIRG1 (T cell immune regulator 1, ATPase H+ transporting V0 subunit a3): disease-causing germline mutation(s) (loss of function), PMID:20424301 PMID:15300850 PMID:21042819
- OSTM1 (osteoclastogenesis associated transmembrane protein 1): disease-causing germline mutation(s), PMID:15177004
